Organism: Homo sapiens
Source: Harmonizome dataset DisGeNET Gene-Disease Associations
Set type: disease
Association: gene-disease associations curated from genetic association studies
Measurement: genetic association by data aggregation from genome-wide association and other genetic association studies

Genes (47):
ADRB2, BACH2, CAT, CD247, CDHR3, CHI3L1, CLEC16A, COG6, D2HGDH, F3, FADS2, GATA3, GLB1, HDAC7, HLA-B, HLA-DPB1, HLA-DQA1, IKZF3, IL13, IL17A, IL18R1, IL1B, IL2RA, IL33R, IL4,
IL4R, IL5, IL6, IRAK3, MYRF, NDFIP1, NLRP3, ORMDL3, PTPRC, RAB5B, RORA, RUNX1, SCGB1A1, SMAD3, STAT6, TFRC, TLR4, TMEM258, TRIM26, TSLP, TSPAN8, ZPBP2

Gene list: Adult Onset Asthma
Link: https://www.disgenet.org/browser/0/1/0/C0741260
